# decreased rate of copulation

Organism: Drosophila melanogaster
Source: FlyBase phenotype annotations (phenotypic class, or the anatomical structure affected)
Aspect: phenotypic class

Phenotype that is a decrease in any kind of rate (e.g. speed, frequency) of copulation (GO:0007620). 'copulation' is defined as: 'The act of sexual union between male and female, involving the transfer of sperm.'.

Genes whose perturbation gives this phenotype (4):
- CNT1 (Concentrative nucleoside transporter 1): CNT1<FD> PMID:36105362
- CG4045 (uncharacterized protein): Mettl1<KO1> PMID:39317727
- tut (tumorous testis): tut<KO> PMID:39317727
- w (white): w<1> PMID:28794482; w<1118> (male) PMID:28794482; w<a> PMID:28794482; 1 more

Identifier: FBcv:0007555
Synonyms: reduced rate of copulation
Parent terms: is a abnormal copulation; is a decreased rate of mating behavior
